Organism: Homo sapiens
Source: Enrichr library Rummagene transcription factors
Set type: gene sets mined from supplementary tables of open-access papers
Resource: https://rummagene.com/

Genes (97):
- IL5RA (interleukin 5 receptor subunit alpha)
- P4HA2 (prolyl 4-hydroxylase subunit alpha 2)
- CKB (creatine kinase B)
- RSPH1 (radial spoke head component 1)
- SFPQ (splicing factor proline and glutamine rich)
- FKBP5 (FKBP prolyl isomerase 5)
- STEAP3 (STEAP3 metalloreductase)
- PROM1 (prominin 1)
- HNRNPC (heterogeneous nuclear ribonucleoprotein C)
- MAP1A (microtubule associated protein 1A)
- CFAP263 (cilia and flagella associated protein 263)
- OSBPL6 (oxysterol binding protein like 6)
- HSP90AA4P (heat shock protein 90 alpha family class A member 4, pseudogene)
- CYP4B1 (cytochrome P450 family 4 subfamily B member 1)
- CYB5A (cytochrome b5 type A)
- DNAJA1 (DnaJ heat shock protein family (Hsp40) member A1)
- HNRNPCL2 (heterogeneous nuclear ribonucleoprotein C like 2)
- NELL2 (neural EGFL like 2)
- MPC2 (mitochondrial pyruvate carrier 2)
- PTPRT (protein tyrosine phosphatase receptor type T)
- GSTA3 (glutathione S-transferase alpha 3)
- SLC6A6 (solute carrier family 6 member 6)
- MAPK15 (mitogen-activated protein kinase 15)
- TBC1D8 (TBC1 domain family member 8)
- MAP6 (microtubule associated protein 6)
- DDX3Y (DEAD-box helicase 3 Y-linked)
- FHAD1 (forkhead associated phosphopeptide binding domain 1)
- ANXA4 (annexin A4)
- HSPA4 (heat shock protein family A (Hsp70) member 4)
- AGR2 (anterior gradient 2, protein disulphide isomerase family member)
- PEX6 (peroxisomal biogenesis factor 6)
- OAZ1 (ornithine decarboxylase antizyme 1)
- COBL (cordon-bleu WH2 repeat protein)
- ERBB4 (erb-b2 receptor tyrosine kinase 4)
- PPIL6 (peptidylprolyl isomerase like 6)
- ZNF106 (zinc finger protein 106)
- RBM3 (RNA binding motif protein 3)
- DRC1 (dynein regulatory complex subunit 1)
- MGLL (monoglyceride lipase)
- RIBC1 (RIB43A domain with coiled-coils 1)
- HNRNPCL1 (heterogeneous nuclear ribonucleoprotein C like 1)
- LDLRAD1 (low density lipoprotein receptor class A domain containing 1)
- HSPA8 (heat shock protein family A (Hsp70) member 8)
- APBB1 (amyloid beta precursor protein binding family B member 1)
- CARS1 (cysteinyl-tRNA synthetase 1)
- CFAP53 (cilia and flagella associated protein 53)
- CFAP45 (cilia and flagella associated protein 45)
- HEATR5B (HEAT repeat containing 5B)
- SLPI (secretory leukocyte peptidase inhibitor)
- MYH10 (myosin heavy chain 10)
- PIGR (polymeric immunoglobulin receptor)
- GSTA5 (glutathione S-transferase alpha 5)
- SAMHD1 (SAM and HD domain containing deoxynucleoside triphosphate triphosphohydrolase 1)
- FAM216B (family with sequence similarity 216 member B)
- PPP1R16A (protein phosphatase 1 regulatory subunit 16A)
- HNRNPCL4 (heterogeneous nuclear ribonucleoprotein C like 4)
- PDCD6IP (programmed cell death 6 interacting protein)
- ACACA (acetyl-CoA carboxylase alpha)
- APOD (apolipoprotein D)
- IGFBP5 (insulin like growth factor binding protein 5)
- HSP90AA1 (heat shock protein 90 alpha family class A member 1)
- IL33 (interleukin 33)
- SLC44A4 (solute carrier family 44 member 4)
- NFX1 (nuclear transcription factor, X-box binding 1)
- BAIAP3 (BAI1 associated protein 3)
- DTHD1 (death domain containing 1)
- PBXIP1 (PBX homeobox interacting protein 1)
- PLEKHB1 (pleckstrin homology domain containing B1)
- CFAP100 (cilia and flagella associated protein 100)
- UCHL1 (ubiquitin C-terminal hydrolase L1)
- AHNAK2 (AHNAK nucleoprotein 2)
- ERP29 (endoplasmic reticulum protein 29)
- NLRP1 (NLR family pyrin domain containing 1)
- SMC1A (structural maintenance of chromosomes 1A)
- ACTG1 (actin gamma 1)
- STMND1 (stathmin domain containing 1)
- FTO (FTO alpha-ketoglutarate dependent dioxygenase)
- KRT18 (keratin 18)
- HSP90AB1 (heat shock protein 90 alpha family class B member 1)
- STOM (stomatin)
- GSTA1 (glutathione S-transferase alpha 1)
- SOD1 (superoxide dismutase 1)
- CDKN1A (cyclin dependent kinase inhibitor 1A)
- ENKUR (enkurin, TRPC channel interacting protein)
- DNAAF11 (dynein axonemal assembly factor 11)
- SAMD15 (sterile alpha motif domain containing 15)
- ARL3 (ARF like GTPase 3)
- IFT54 (intraflagellar transport 54)
- NFE2L1 (NFE2 like bZIP transcription factor 1)
- HOATZ (HOATZ cilia and flagella associated protein)
- DNALI1 (dynein axonemal light intermediate chain 1)
- GSTA2 (glutathione S-transferase alpha 2)
- RYR3 (ryanodine receptor 3)
- FTH1 (ferritin heavy chain 1)
- CCDC190 (coiled-coil domain containing 190)
- HSP90AB3P (heat shock protein 90 alpha family class B member 3, pseudogene)
- MAPK8IP1 (mitogen-activated protein kinase 8 interacting protein 1)

Gene list: PMC8299217-mmc4.xlsx-FOXJ1 High Ciliated Cells-Unnamed 6 FOXJ1
Study: PMC8299217
